Set: FOSL1_H1-hESC_hg19_2
Species: Homo sapiens
Database: Harmonizome dataset ENCODE Transcription Factor Binding Site Profiles
Set type: transcription factor binding site profile
Association: gene-transcription factor binding site profile associations by binding of transcription factor near transcription start site of gene in cell line
Measurement: transcription factor DNA-binding by ChIP-seq

Genes (203):
PPP6R3, SMYD2, UGDH, ASPNAT, SBK1, CBX3, P3H3, FGF9, TRAF4, SEPTIN7, AKR1B1, DUSP28, GPR4, PTPA, MTMR7, TMEM132A, LTF, TNFRSF13C, WASH2P, SGPP2, PLD6, H1-5, CCDC171, PPIL6, DICER1-AS1,
ZNF524, GABARAP, ISOC2, CAPNS1, CASKIN2, C11orf68, USH1G, ZNF646, PRKDC, CAPN15, NTNG1, H2AC16, SLC66A2, PSTPIP2, SYT7, PAX6-AS1, LOC728743, CABLES2, SPRED3, FIZ1, PCSK5, RSPO2, FKBP14, CRAT, RARA,
ZCCHC4, LRRC32, EPHA3, COX16, PIK3IP1, FLJ36777, NFKBIL1, SMPD2, ZCCHC2, SGCZ, WASH3P, HTR1B, SLC4A11, PCCA, SLC6A5, AP2A2, LIN7A, CD68, ADGRA2, HASPIN, RASL10B, XPO7, CLVS1, DENND4A, CCDC197,
SERPINH1, FAM167A, NUDT3, FKBP10, ATL2, RANBP9, NUDT9, MGC45800, MAGI1, ALDH18A1, ELOVL6, CROCC, SLC12A5, MIR2277, POLE3, DBN1, SPRING1, CLK4, ATR, HNRNPA2B1, TMEM35A, FOXC2, DCX, WDTC1, CHST11,
FMNL1, SYNDIG1, BAD, KDSR, KCNC1, ZSCAN32, MIR3687-1, PAX6, DRAP1, GPR137, XK, USP49, HDLBP, MOB3C, CD2BP2, MXI1, DAGLA, MCM4, NKAIN2, CHRNB4, TDP1, TGFB1I1, CROCCP3, CRLF3, MFSD12,
EPC2, NRK, TTC9B, XXYLT1, TRABD, GSK3B, PRPF40A, HES7, SNX16, C9orf43, TESC, ADAM12, OTOP2, TIAM1, XKRX, ARL6IP6, ZNF668, LINC00235, TSPAN12, MIR663A, MCOLN1, CEBPA, ZNF174, ST6GALNAC5, ATXN7L2,
MIR3648-1, FAAH2, AMOTL1, ADSS1, DDX17, UBALD1, MPP2, PLEKHA8, EFCAB11, DDIT4, GPR61, ARMH3, ST6GALNAC6, GGN, LINC00273, CNTNAP2, LOXL1, MNX1, STRBP, VPS33A, SAYSD1, RBMS2, THUMPD1, PPP1R9B, FOXN3,
CDK5RAP3, P3H4, ZC3H7B, MIR618, WASF2, DHRS2, PLEKHB2, MIR4692, RNFT2, ISM1, DICER1, USP12, TSEN54, GAMT, WDR86, MFAP2, ATP6V1G2, SEPTIN2, RPL26, ROBO1, WSCD1, RANBP17, CPXM2, LOC648987, SLC39A10,
PXK, RESF1, SLC35B1
